# immunodeficiency 123

Organism: Mus musculus
Source: Alliance of Genome Resources disease annotations
Evidence codes: IEA electronic annotation

A T cell deficiency that is characterized by the onset of HPV-related common cutaneous warts in the first decade of life and that has material basis in homozygous mutation in the CD28 gene on chromosome 2q33.

Associated genes (1):
- Cd28 (CD28 antigen): implicated via orthology, IEA based on CD28 (Hsa)

Identifier: DOID:0061089
Synonyms: IMD123; immunodeficiency 123 with HPV-related verrucosis
Parent terms: is a autosomal recessive disease; is a T cell deficiency
